Organism: Mus musculus
Source: Mouse Genome Informatics, Mammalian Phenotype annotations of single-gene genotypes

Genes whose perturbation gives this phenotype (26):
- Wdfy3 (WD repeat and FYVE domain containing 3): Wdfy3<Tn(pb-Act-RFP)1.1Zhu>/Wdfy3<Tn(pb-Act-RFP)1.1Zhu> PMID:30428088
- Pip5k1c (phosphatidylinositol-4-phosphate 5-kinase, type 1 gamma): Pip5k1c<Gt(XD096)Byg>/Pip5k1c<Gt(XD096)Byg> PMID:17609388
- b2b635Clo: b2b635Clo/b2b635Clo PMID:28530678
- Zdhhc16 (zinc finger, DHHC domain containing 16): Zdhhc16<tm1Goff>/Zdhhc16<tm1Goff> PMID:26644582
- Parva (parvin, alpha): Parva<tm1Ref>/Parva<tm1Ref> PMID:19798050
- Gas2l3 (growth arrest-specific 2 like 3): Gas2l3<tm1d(EUCOMM)Hmgu>/Gas2l3<tm1d(EUCOMM)Hmgu> PMID:28698371
- Speg (SPEG complex locus): Speg<tm1Mkap>/Speg<tm1Mkap> PMID:19118250
- Ncoa6 (nuclear receptor coactivator 6): Ncoa6<tm1.1Jkr>/Ncoa6<tm1.1Jkr> PMID:12446700
- Slc8a1 (solute carrier family 8 (sodium/calcium exchanger), member 1): Slc8a1<tm2Kdp>/Slc8a1<tm2Kdp> PMID:12767889; Slc8a1<tm1Yin>/Slc8a1<tm1Yin> PMID:10967099
- Aldh1a2 (aldehyde dehydrogenase family 1, subfamily A2): Aldh1a2<tm1Ipc>/Aldh1a2<tm1Ipc> PMID:11245568
- Hspb7 (heat shock protein family B (small) member 7): Hspb7<tm1.2Chen>/Hspb7<tm1.2Chen> PMID:29078393
- Myh10 (myosin, heavy polypeptide 10, non-muscle): Myh10<tm2Rsad>/Myh10<tm2Rsad> PMID:9356462; Myh10<tm2Rsad>/Myh10<tm2Rsad> PMID:12893741; Myh10<tm2Rsad>/Myh10<tm2Rsad> PMID:20861308; 1 more
- Pparg (peroxisome proliferator activated receptor gamma): Pparg<tm1Rev>/Pparg<tm1Rev> PMID:10549290
- Tsc1 (TSC complex subunit 1): Tsc1<tm1Hin>/Tsc1<tm1Hin> PMID:11438694
- Lmod2 (leiomodin 2 (cardiac)): Lmod2<tm1(KOMP)Vlcg>/Lmod2<tm1(KOMP)Vlcg> PMID:26487682
- Mb (myoglobin): Mb<tm1Wlm>/Mb<tm1Wlm> PMID:11304494
- Adgrg6 (adhesion G protein-coupled receptor G6): Adgrg6<tm1Taki>/Adgrg6<tm1Taki> PMID:24082093
- Styxl2 (serine/threonine/tyrosine interacting like 2): Styxl2<tm1.1Nju>/Styxl2<tm1.1Nju> PMID:38829202
- Prickle1 (prickle planar cell polarity protein 1): Prickle1<tm1.2Asw>/Prickle1<tm1.2Asw> PMID:25190059
- Hexim1 (hexamethylene bis-acetamide inducible 1): Hexim1<tm1Maqs>/Hexim1<tm1Maqs> PMID:15172687
- Daam1 (dishevelled associated activator of morphogenesis 1): Daam1<Gt(RRT390)Byg>/Daam1<Gt(RRT390)Byg> PMID:21177343
- Hsp90b1 (heat shock protein 90, beta (Grp94), member 1): Hsp90b1<tm1.2Alee>/Hsp90b1<tm1.2Alee> PMID:20520781
- Foxm1 (forkhead box M1): Foxm1<tm1.1Rhc>/Foxm1<tm1.1Rhc> PMID:17366632
- Ryr2 (ryanodine receptor 2, cardiac): Ryr2<tm1.1Hta>/Ryr2<tm1.1Hta> PMID:9628868
- Shroom3 (shroom family member 3): Shroom3<Gt(ROSA53)Sor>/Shroom3<Gt(ROSA53)Sor> PMID:32511952
- Sptbn1 (spectrin beta, non-erythrocytic 1): Sptbn1<tm1a(EUCOMM)Wtsi>/Sptbn1<tm1a(EUCOMM)Wtsi> PMID:24064296

Further genes annotated to more specific terms (11):
- 1700021F13Rik (RIKEN cDNA 1700021F13 gene)
- Casz1 (castor zinc finger 1)
- Chd4 (chromodomain helicase DNA binding protein 4)
- Fam120b (family with sequence similarity 120, member B)
- Gata5 (GATA binding protein 5)
- Mapk14 (mitogen-activated protein kinase 14)
- Myo18b (myosin XVIIIb)
- Pepd (peptidase D)
- Ppp2r5c (protein phosphatase 2, regulatory subunit B', gamma)
- Rbpms (RNA binding protein gene with multiple splicing)
- Th (tyrosine hydroxylase)

Phenotype: abnormal fetal cardiomyocyte morphology
any structural anomaly of fetal and neonatal heart cells that undergo proliferation and are not yet terminally differentiated into binucleate or multinucleate cardiac myocytes
Identifier: MP:0008788
Synonyms: abnormal cardiomyoblast morphology; abnormal foetal cardiomyocyte morphology
Parent terms: is a abnormal heart development
Child terms with annotated genes: abnormal fetal cardiomyocyte mitochondrial morphology (6); increased fetal cardiomyocyte size (6); abnormal fetal cardiomyocyte number (12); fetal cardiomyocyte disarray (7); fetal cardiomyocyte vacuoles (4)
